Gene set: MS (SEVERITY)
Species: Homo sapiens
Database: Enrichr library GWAS Catalog 2025
Set type: genes mapped to variants associated with a trait
Resource: https://www.ebi.ac.uk/gwas

Genes (9):
- ACP5 (acid phosphatase 5, tartrate resistant)
- C1GALT1 (core 1 synthase, glycoprotein-N-acetylgalactosamine 3-beta-galactosyltransferase 1)
- CBLN2 (cerebellin 2 precursor)
- CENPC (centromere protein C)
- JARID2 (jumonji and AT-rich interaction domain containing 2)
- MET (MET proto-oncogene, receptor tyrosine kinase)
- MGAT5 (alpha-1,6-mannosylglycoprotein 6-beta-N-acetylglucosaminyltransferase)
- NLRP11 (NLR family pyrin domain containing 11)
- ZFHX3 (zinc finger homeobox 3)
